Organism: Gallus gallus
Source: Gene Ontology annotations
Aspect: molecular function
Evidence codes: IEA electronic annotation

Genes annotated directly (1):
- GLRA1 (glycine receptor alpha 1): enables, IEA

GO term: taurine binding
Binding to taurine.
Identifier: GO:0030977
Parent terms: is a alkanesulfonate binding
